Organism: Homo sapiens
Source: Harmonizome dataset DGIdb Drug Targets 2026
Set type: drug
Association: protein-drug associations by data aggregation and curation
Measurement: association by data aggregation

Genes (9):
- CYP11A1 (cytochrome P450 family 11 subfamily A member 1)
- CYP7B1 (cytochrome P450 family 7 subfamily B member 1)
- CYP11B1 (cytochrome P450 family 11 subfamily B member 1)
- CYP2B6 (cytochrome P450 family 2 subfamily B member 6)
- ATM (ATM serine/threonine kinase)
- RORC (RAR related orphan receptor C)
- ESR1 (estrogen receptor 1)
- KCNH2 (potassium voltage-gated channel subfamily H member 2)
- NFE2L2 (NFE2 like bZIP transcription factor 2)

Gene set: MITOTANE
Link: https://dgidb.org/results?searchType=drug&searchTerms=MITOTANE
